# Palmitoyl-CoA

Organism: Homo sapiens
Source: Enrichr library Metabolomics Workbench Metabolites 2022
Set type: enzymes and proteins linked to a metabolite
Resource: https://www.metabolomicsworkbench.org/

Genes (19):
ACADM, ACADVL, ACOX3, ACSL1, ACSL3, ACSL4, ACSL5, ACSL6, CPT1A, CPT1B, CPT2, DGAT1, ELOVL6, FADS2, MECR, PIGW, PPT1, SPTLC1, SPTLC2
